Brca1 (breast cancer 1, early onset) (part 1 of 2)
Mus musculus, TFLink, small- and large-scale evidence

Targets (6856):
1700001O22Rik, 1700029H14Rik, 1700056E22Rik, 1700064H15Rik, 1700069L16Rik, 1810010H24Rik, 1810024B03Rik, 1810062G17Rik, 2210016L21Rik, 2310022A10Rik, 2310033P09Rik, 2310061I04Rik, 2810021J22Rik, 2900092C05Rik, 3110001I22Rik, 3110070M22Rik, 3110082J24Rik, 4921504E06Rik, 4930407I10Rik, 4930432M17Rik, 4930519G04Rik, 4930523C07Rik, 4930544D05Rik, 4930550C14Rik, 4930579F01Rik,
4930583I09Rik, 4931422A03Rik, 4933406P04Rik, 4933427D14Rik, 4933430I17Rik, 5330417H12Rik, 5730522E02Rik, 6430548M08Rik, 8030441M13Rik, 9130213A22Rik, 9130230L23Rik, 9430015G10Rik, 9630041A04Rik, A2ml1, A4galt, A730071L15Rik, A830005F24Rik, AA474408, Aaas, Aacs, Aadacl3, Aadat, Aak1, Aanat, Aasdh,
Aasdhppt, Aass, Aatf, AB124611, Abat, Abca17, Abca2, Abca3, Abca5, Abca9, Abcb1a, Abcb8, Abcc10, Abcc4, Abcc5, Abcc6, Abce1, Abcf1, Abcf2, Abcf3, Abcg2, Abcg5, Abhd11, Abhd12, Abhd14a,
Abhd14b, Abhd17c, Abhd18, Abhd3, Abi1, Abi3, Abl1, Abl2, Ablim1, Ablim2, Abtb2, Abtb3, Acaa1a, Acaa1b, Acaca, Acacb, Acad11, Acad9, Acadl, Acads, Acadsb, Acap1, Acat2, Acbd3, Acbd4,
Acbd5, Acbd7, Accsl, Acd, Ace, Ace3, Acer1, Acin1, Ackr2, Ackr3, Ackr4, Acot11, Acot13, Acox2, Acox3, Acoxl, Acp2, Acp6, Acp7, Acsf2, Acsm1, Acss2, Acta2, Actc1, Acte1,
Actl7b, Actl9, Actn4, Actr5, Actr6, Actr8, Actrt3, Acvr1b, Acvr1c, Acvr2a, Acvrl1, Acy1, Acyp1, Adad2, Adam11, Adam17, Adam19, Adam1b, Adam2, Adam22, Adam33, Adam5, Adam8, Adamts10, Adamts18,
Adamts2, Adamts3, Adamts6, Adamts7, Adamts8, Adamtsl3, Adap1, Adar, Adarb1, Adat1, Adat2, Adat3, Adck1, Adck2, Adck5, Adcy1, Adcy7, Adcy9, Add1, Adgra2, Adgrb1, Adgrb2, Adgre5, Adgrf3, Adgrl1,
Adgrl2, Adh1, Adh6b, Adipor2, Adm2, Adnp, Adnp2, Ado, Adora2a, Adprh, Adprhl1, Adra1b, Adra2b, Adrm1, Adsl, Adss2, Aebp1, Aebp2, Afap1, Aff1, Afg2a, Afg3l1, Afmid, Aftph, Agbl3,
Aggf1, Agl, Ago1, Agpat1, Agpat2, Agpat3, Agpat4, Agpat5, Agps, Agrp, Agtpbp1, Agtr1a, Agxt, Ahctf1, Ahcy, Ahcyl2, Ahdc1, Ahi1, Ahrr, Ahsa2, Aida, Aif1, Aifm2, Aifm3, Aim2,
Aimp2, Aip, Aire, Airim, Ajm1, Ajuba, Ak3, Ak4, Ak5, Ak6, Ak8, Akap1, Akap10, Akap13, Akap5, Akap7, Akap9, Akirin2, Akr1b10, Akr1e1, Akr7a5, Akt1, Akt1s1, Akt2, Alad,
Alas1, Alas2, Alcam, Aldh16a1, Aldh18a1, Aldh1l1, Aldh1l2, Aldh2, Aldh3b3, Aldh4a1, Aldh5a1, Aldh7a1, Aldh9a1, Aldoa, Aldoc, Alg1, Alg11, Alg12, Alg3, Alg5, Alg8, Alg9, Alkbh3, Alkbh4, Alkbh5,
Alkbh7, Alox12, Alox5ap, Alox8, Aloxe3, Alpk1, Alpk3, Als2, Alyref, Alyref2, Ambra1, Amdhd2, Amhr2, Amigo1, Ammecr1l, Amotl2, Ampd2, Amz1, Amz2, Anapc1, Anapc10, Anapc13, Anapc5, Anapc7, Ang,
Angel1, Angel2, Angptl1, Angptl4, Angptl7, Ank1, Ank2, Ank3, Ankar, Ankdd1b, Ankhd1, Ankib1, Ankk1, Ankle1, Ankle2, Ankrd13a, Ankrd13b, Ankrd13c, Ankrd13d, Ankrd16, Ankrd17, Ankrd2, Ankrd24, Ankrd26, Ankrd27,
Ankrd28, Ankrd29, Ankrd34a, Ankrd34b, Ankrd35, Ankrd37, Ankrd39, Ankrd42, Ankrd44, Ankrd46, Ankrd49, Ankrd52, Ankrd54, Ankrd6, Anks1, Anks1b, Anks6, Ano10, Ano7, Anp32a, Antxr1, Anxa11, Anxa3, Anxa5, Aoc1,
Ap1ar, Ap1b1, Ap1g2, Ap1m1, Ap1s2, Ap1s3, Ap2a1, Ap2b1, Ap2m1, Ap2s1, Ap3b2, Ap3d1, Ap3s2, Ap4e1, Ap4m1, Ap5b1, Ap5s1, Ap5z1, Apaf1, Apba2, Apba3, Apbb1, Apbb2, Apbb3, Apc,
Apex1, Api5, Apip, Aplnr, Apoa1, Apoa2, Apobec1, Apobec3, Apoc1, Apoe, Apol8, Apold1, Appbp2, Appl1, Aprt, Aqp3, Aqr, Arap1, Arap2, Arcn1, Arfgap1, Arfgap2, Arfgap3, Arfgef1, Arfgef2,
Arfip1, Arfip2, Arfrp1, Arhgap1, Arhgap12, Arhgap15, Arhgap17, Arhgap21, Arhgap22, Arhgap23, Arhgap26, Arhgap27, Arhgap29, Arhgap32, Arhgap35, Arhgap39, Arhgap40, Arhgap44, Arhgap8, Arhgef1, Arhgef10, Arhgef10l, Arhgef17, Arhgef19, Arhgef2,
Arhgef3, Arhgef39, Arhgef40, Arhgef5, Arhgef6, Arhgef7, Arid3b, Arid4a, Arih1, Arih2, Arl13b, Arl16, Arl2, Arl2bp, Arl3, Arl5b, Arl5c, Arl6, Arl6ip5, Arl6ip6, Arl8b, Armc1, Armc2, Armc6, Armc8,
Armc9, Armcx2, Arnt, Arpc1b, Arpc3, Arpc4, Arpc5l, Arrb1, Arrdc2, Arrdc3, Arsb, Arsk, Art3, Arvcf, Arx, Asah1, Asap1, Asb1, Asb15, Asb18, Asb2, Asb3, Asb8, Ascc1, Ascl4,
Asf1b, Ash1l, Ash2l, Asic2, Asic4, Aspdh, Asph, Aspscr1, Astl, Astn1, Asxl1, Asxl2, Atad1, Atad2, Atad3a, Atad5, Atat1, Atcay, Atf6, Atf7, Atg101, Atg13, Atg14, Atg16l2, Atg2a,
Atg3, Atg4c, Atg4d, Atg5, Atl1, Atl2, Atl3, Atm, Atoh8, Atosb, Atp11a, Atp11b, Atp12a, Atp13a2, Atp13a4, Atp1a1, Atp1b1, Atp1b3, Atp23, Atp2a1, Atp2a2, Atp2b2, Atp2b4, Atp5f1a, Atp5f1c,
Atp5if1, Atp5mc1, Atp5mc2, Atp5mc3, Atp5mg, Atp5mk, Atp5pb, Atp5pd, Atp5pf, Atp5po, Atp6ap1, Atp6v0a1, Atp6v0b, Atp6v0c, Atp6v0d1, Atp6v1b2, Atp6v1c1, Atp6v1f, Atp6v1g1, Atp6v1g2, Atp7b, Atp8a2, Atp8b2, Atp9a, Atpaf1,
Atpaf2, Atpsckmt, Atrip, Atxn1, Atxn2, Atxn2l, Atxn7l1, Atxn7l2, AU040320, AU041133, Auh, Aup1, Aurkaip1, Auts2, Avl9, AW146154, AW551984, AW554918, Axdnd1, Axin1, Axin2, Axl, Azi2, Azin1, B230104I21Rik,
B230307C23Rik, B2m, B3galt5, B3gat2, B3glct, B3gnt2, B3gnt6, B4galnt1, B4galnt4, B4galt2, B4galt3, B4galt5, B9d1, Babam2, Bacc1, Bace1, Bach2, Bad, Bag5, Baiap3, Bank1, Banp, Bap1, Barhl1, Batf,
Baz1a, Baz1b, Bbc3, Bbip1, Bbof1, Bbs12, Bbs9, BC025920, BC029722, BC035044, BC048562, BC051019, BC051142, Bcan, Bcar3, Bcas1, Bcat1, Bcat2, Bccip, Bckdha, Bckdhb, Bckdk, Bcl10, Bcl11a, Bcl2,
Bcl2l1, Bcl2l13, Bcl2l14, Bcl2l15, Bcl2l2, Bcl3, Bcl6b, Bcl7c, Bcl9l, Bclaf3, Bco2, Bcor, Bcorl1, Bdh1, Bdh2, Bdkrb2, Bdnf, Bdp1, Becn1, Bend3, Bend6, Best1, Best3, Bet1l, Bfar,
Bfsp1, Bfsp2, Bglap3, Bhlhe23, Bhlhe40, Bicd2, Bicdl1, Bicdl2, Bid, Bik, Bin2, Birc2, Blcap, Bloc1s2, Bloc1s3, Bloc1s4, Bltp3a, Blvra, Blvrb, Blzf1, Bmf, Bmp1, Bmpr1a, Bms1, Bnip3,
Boc, Bod1l, Bok, Bola3, Bop1, Borcs7, Bphl, Bpnt1, Bptf, Braf, Brap, Brca1, Brca2, Brd1, Brd10, Brd3, Brd4, Brd7, Brd8, Brdt, Brf2, Bri3, Bri3bp, Brinp2, Brms1l,
Brox, Brpf3, Brsk2, Brwd1, Bscl2, Bsg, Bspry, Bst1, Bst2, Btaf1, Btbd10, Btbd16, Btbd17, Btbd18, Btbd19, Btbd2, Btbd9, Btg3, Btla, Btn1a1, Bub1, Bub1b, Bud13, Bud23, Bysl,
Bzw1, C1d, C1qbp, C1ql3, C1ql4, C1qtnf12, C2, C2cd2, C2cd2l, C2cd3, C2cd4b, C3, C3ar1, C730034F03Rik, C8g, Ca11, Ca13, Ca9, Caap1, Cab39, Cab39l, Cabcoco1, Cabin1, Cables1, Cables2,
Cabp1, Cabp7, Cabs1, Cabyr, Cacna1a, Cacna1b, Cacna1c, Cacna1e, Cacna1h, Cacna1i, Cacna1s, Cacna2d1, Cacna2d2, Cacnb1, Cacng2, Cacng3, Cacng5, Cad, Cadm3, Cadm4, Cadps, Cage1, Calca, Calcb, Calcoco1,
Calcrl, Cald1, Calhm5, Calhm6, Calm1, Calm2, Calm3, Calml4, Calr, Calu, Camk1g, Camk2a, Camk2b, Camk2d, Camk2g, Camk2n1, Camkk2, Camkmt, Caml, Camp, Camsap1, Camsap2, Camsap3, Camta1, Cand1,
Cant1, Canx, Capn10, Capn15, Capn2, Capn3, Capn5, Capns1, Caprin1, Caprin2, Capza1b, Capza2, Capzb, Card11, Card9, Carf, Carinh, Carm1, Carmil1, Cars1, Cartpt, Caskin2, Casp1, Casp8, Casq2,
Cass4, Cast, Cat, Catip, Catsperd, Catsperg1, Catsperh, Catsperz, Cav1, Cav3, Cavin1, Cbfa2t3, Cbl, Cblc, Cbll1, Cbr2, Cbr4, Cbs, Cbx4, Cbx7, Cbx8, Cby1, Cby3, Cc2d1b, Ccar1,
Ccar2, Ccdc116, Ccdc117, Ccdc120, Ccdc121, Ccdc121rt3, Ccdc126, Ccdc136, Ccdc141, Ccdc15, Ccdc150, Ccdc154, Ccdc159, Ccdc162, Ccdc163, Ccdc166, Ccdc167, Ccdc17, Ccdc170, Ccdc171, Ccdc174, Ccdc18, Ccdc180, Ccdc187, Ccdc192,
Ccdc28b, Ccdc30, Ccdc33, Ccdc34, Ccdc38, Ccdc40, Ccdc42, Ccdc43, Ccdc47, Ccdc57, Ccdc59, Ccdc6, Ccdc61, Ccdc62, Ccdc63, Ccdc66, Ccdc77, Ccdc80, Ccdc83, Ccdc86, Ccdc88a, Ccdc88b, Ccdc88c, Ccdc89, Ccdc9,
Ccdc91, Ccdc93, Ccdc97, Ccin, Ccl12, Ccl2, Ccl22, Ccl6, Ccm2, Ccn4, Ccna1, Ccnb1, Ccnb2, Ccnd2, Ccndbp1, Ccne1, Ccng1, Ccnl1, Ccnl2, Ccnt1, Ccny, Ccnyl1, Ccp110, Ccpg1, Ccr1,
Ccr10, Ccrl2, Ccs, Ccsap, Ccser2, Cct2, Cct3, Cct4, Cct5, Cd151, Cd19, Cd24a, Cd28, Cd2ap, Cd300lf, Cd320, Cd37, Cd47, Cd52, Cd53, Cd63, Cd68, Cd69, Cd72, Cd80,
Cd82, Cd83, Cd84, Cd86, Cd8b1, Cd93, Cdan1, Cdc123, Cdc14b, Cdc20, Cdc25a, Cdc25b, Cdc25c, Cdc26, Cdc27, Cdc34, Cdc34b, Cdc37, Cdc40, Cdc42bpa, Cdc42bpb, Cdc42ep1, Cdc42ep4, Cdc42se1, Cdc42se2,
Cdc45, Cdc6, Cdc7, Cdc73, Cdca2, Cdca3, Cdca4, Cdca5, Cdca7l, Cdca8, Cdh23, Cdin1, Cdip1, Cdipt, Cdiptos, Cdk10, Cdk11b, Cdk12, Cdk13, Cdk17, Cdk2ap1, Cdk2ap2, Cdk4, Cdk5, Cdk5rap1,
Cdk5rap2, Cdk5rap3, Cdk7, Cdk8, Cdk9, Cdkal1, Cdkl1, Cdkl2, Cdkl3, Cdkn1a, Cdkn1b, Cdkn2a, Cdkn2aip, Cdkn2c, Cdon, Cdv3, Ceacam1, Cebpz, Cebpzos, Cela1, Celf1, Celf3, Celsr2, Celsr3, Cenpa,
Cenpb, Cenpe, Cenph, Cenpp, Cenpq, Cenps, Cenpu, Cenpv, Cenpw, Cenpx, Cep104, Cep128, Cep135, Cep164, Cep170, Cep19, Cep250, Cep350, Cep43, Cep44, Cep55, Cep57, Cep57l1, Cep63, Cep68,
Cep85, Cep85l, Cep89, Cept1, Cer1, Cercam, Cerk, Cers2, Cers5, Ces1f, Ces3a, Cetn1, Cetn4, Cfap157, Cfap184, Cfap210, Cfap251, Cfap263, Cfap410, Cfap52, Cfap54, Cfap61, Cfap69, Cfap70, Cfap73,
Cfap74, Cfap97, Cfd, Cfdp1, Cggbp1, Cgref1, Ch25h, Chaf1b, Champ1, Chchd2l2, Chchd4, Chchd5, Chchd6, Chd2, Chd3, Chd5, Chd6, Chd7, Chd8, Chd9, Chek1, Chek2, Cherp, Chid1, Chit1,
Chka, Chkb, Chmp2b, Chmp6, Chmp7, Chn1, Chn2, Chordc1, Chp1, Chp2, Chpt1, Chrac1, Chrm4, Chrna2, Chrna4, Chrnb2, Chrng, Chst1, Chst14, Chst3, Chsy1, Chtf8, Chuk, Churc1, Ciao1,
Ciao3, Ciapin1, Cib1, Cib4, Cic, Cideb, Ciita, Cilk1, Cilp2, Cimap2, Cimip2b, Cimip3, Cimip4, Cirbp, Ciroz, Cisd1, Cisd2, Cisd3, Cish, Cit, Ciz1, Ckap5, Ckb, Cklf, Clasp1,
Clcc1, Clcf1, Clcn1, Clcn3, Clcn7, Clcnka, Clcnkb, Cldn12, Cldn15, Cldn20, Cldn3, Cldn34b3, Cldn34c1, Cldn5, Cldn6, Cldn7, Cldnd1, Clec10a, Clec12a, Clec2i, Clec3b, Clec4g, Clgn, Clhc1, Clic1,
Clic3, Clint1, Clip1, Clip2, Clip3, Clk1, Clk2, Clk3, Cln3, Cln5, Clnk, Clock, Clpp, Clptm1, Clptm1l, Clpx, Clrn2, Clspn, Clstn3, Clta, Cltc, Clu, Clvs2, Clybl, Cmah,
Cmas, Cmip, Cmpk1, Cmtm1, Cmtm3, Cmtm6, Cmtm7, Cmtr1, Cmtr2, Cmya5, Cnbp, Cnga1, Cngb1, Cnih2, Cnih4, Cnnm3, Cnot11, Cnot3, Cnot4, Cnot6, Cnot7, Cnot9, Cnppd1, Cnpy4, Cntd1,
Cntn2, Cntn5, Cntnap1, Cntrl, Cntrob, Coa3, Coa4, Coa5, Coa6, Coa7, Coa8, Cobll1, Cog1, Cog4, Cog7, Cog8, Coil, Col11a2, Col13a1, Col15a1, Col16a1, Col19a1, Col23a1, Col26a1, Col27a1,
Col2a1, Col5a1, Col7a1, Col8a2, Col9a3, Commd1, Commd10, Commd2, Commd3, Commd5, Commd6, Commd8, Comt, Copb1, Copb2, Copg1, Coprs, Cops2, Cops3, Cops4, Cops5, Cops7b, Cops9, Coq2, Coq4,
Coq7, Coq8b, Coq9, Corin, Coro1a, Coro1b, Coro1c, Coro2a, Coro2b, Coro7, Cox10, Cox11, Cox15, Cox19, Cox5a, Cox6a1, Cox6b2, Cox7a2, Cox8a, Coxfa4l3, Cpap, Cpeb3, Cplane1, Cpne1, Cpsf1,
Cpsf2, Cpsf4, Cpsf6, Cptp, Cracr2b, Cradd, Crat, Crb1, Crb2, Creb1, Creb3, Creb3l3, Creg1, Creg2, Creld1, Creld2, Crim1, Crip1, Crip3, Cript, Crispld2, Crkl, Crlf1, Crls1, Crnkl1,
Crocc, Crtc3, Cryba2, Cryba4, Crybb2, Crybg3, Cryzl2, Csdc2, Csde1, Csf2, Csf2ra, Csf2rb2, Csf3r, Csk, Csn1s1, Csnk1a1, Csnk1d, Csnk1g1, Csnk1g2, Csnk2a1, Csnk2b, Cspp1, Csrnp1, Csrnp3, Csrp3,
Cst11, Cst13, Cstf2, Ctbp1, Ctbp2, Ctc1, Ctcf, Ctdnep1, Ctdp1, Ctdsp2, Ctdspl, Ctdspl2, Cthrc1, Ctla4, Ctnna3, Ctnnal1, Ctnnb1, Ctnnbip1, Ctns, Ctr9, Ctrc, Ctsb, Ctsd, Ctsz, Cttn,
Cttnbp2nl, Cuedc1, Cul5, Cux1, Cux2, Cwc22, Cwc25, Cwc27, Cx3cl1, Cxadr, Cxcl16, Cxcr4, Cxxc1, Cxxc5, Cyb561a3, Cyb561d1, Cyb5a, Cyb5d1, Cyb5d2, Cyb5r1, Cyb5r3, Cyb5rl, Cyba, Cybc1, Cybrd1,
Cycs, Cyfip1, Cyfip2, Cyld, Cyp11a1, Cyp20a1, Cyp24a1, Cyp27a1, Cyp27b1, Cyp2e1, Cyp2s1, Cyp2u1, Cyp2w1, Cyp4f16, Cyp4f40, Cyp51, Cyth1, Cyth2, Czib, D130043K22Rik, D16Ertd472e, D2hgdh, D330020A13Rik, D3Ertd751e, D430041D05Rik,
D630044L22Rik, D630045J12Rik, D930020B18Rik, Daam1, Dab2, Dab2ip, Dach2, Dact1, Dact3, Daglb, Dao, Dap3, Dapk3, Dapp1, Daxx, Dazap1, Dbf4, Dbil5, Dbn1, Dbt, Dcaf10, Dcaf6, Dcaf8, Dcakd, Dcbld2,
Dcdc2a, Dck, Dclk1, Dclk2, Dclre1a, Dcn, Dcph1, Dcps, Dctn1, Dctn4, Dctn5, Dcun1d1, Dcun1d2, Dcun1d4, Ddah2, Ddb1, Ddb2, Ddhd1, Ddhd2, Ddi2, Ddias, Ddit4, Ddit4l, Ddo, Ddost,
Ddr1, Ddrgk1, Ddx10, Ddx11, Ddx19b, Ddx23, Ddx24, Ddx25, Ddx27, Ddx31, Ddx39a, Ddx3x, Ddx42, Ddx46, Ddx47, Ddx50, Ddx54, Ddx55, Ddx56, Ddx59, Ddx60, Deaf1, Dedd, Dedd2, Def8,
Defb29, Defb5, Degs1, Dennd1b, Dennd2b, Dennd4b, Dennd6b, Denr, Deptor, Derl1, Derl3, Derpc, Des, Det1, Deup1, Dexi, Dffb, Dgat1, Dgcr2, Dgcr6, Dgcr8, Dgkd, Dgkg, Dgkq, Dgkz,
Dglucy, Dguok, Dhcr7, Dhdds, Dhfr, Dhh, Dhodh, Dhrs3, Dhrs7, Dhrs7b, Dhrs9, Dhx16, Dhx30, Dhx33, Dhx34, Dhx35, Dhx36, Dhx40, Dhx8, Dhx9, Dido1, Dimt1, Dip2a, Dip2b, Dipk1a,
Dis3l2, Disc1, Dixdc1, Dkc1, Dkkl1, Dlat, Dlec1, Dlg1, Dlg3, Dlg4, Dlg5, Dlgap1, Dlgap3, Dlgap4, Dlk1, Dlx1, Dlx2, Dmap1, Dmkn, Dmpk, Dmrta2, Dmrtb1, Dmtf1, Dmtn, Dmwd,
Dmxl2, Dnaaf19, Dnaaf5, Dnah10, Dnah11, Dnah2, Dnah7a, Dnah7c, Dnai1, Dnai2, Dnai3, Dnai4, Dnai7, Dnaja4, Dnajb12, Dnajb13, Dnajb2, Dnajb5, Dnajb6, Dnajb7, Dnajc1, Dnajc11, Dnajc12, Dnajc13, Dnajc16,
Dnajc21, Dnajc28, Dnajc30, Dnajc4, Dnajc5, Dnajc6, Dnajc7, Dnajc8, Dnal4, Dnase1, Dnase1l1, Dnase1l3, Dnase2a, Dnhd1, Dnlz, Dnm2, Dnmbp, Dnmt3a, Dnpep, Dnttip1, Dnttip2, Dock1, Dock10, Dock2, Dock3,
Dock4, Dock6, Dock9, Dohh, Dok2, Dok4, Dok6, Dolpp1, Donson, Dop1b, Dpagt1, Dpf1, Dpf2, Dph1, Dph2, Dph5, Dpm1, Dpp4, Dpp7, Dpp8, Dpp9, Dpt, Dpy19l3, Dpy19l4, Dpys,
Dpysl5, Dqx1, Dr1, Dram2, Drap1, Drc1, Drc10, Drc11, Drc11l, Drc2, Drc8, Drd1, Drg2, Drp2, Dscam, Dsp, Dst, Dstyk, Dtd1, Dtl, Dtnb, Dtwd1, Dtx3, Dtx4, Dtymk,
Dus1l, Dus4l, Dusp1, Dusp10, Dusp14, Dusp18, Dusp22, Dusp26, Dusp28, Dusp3, Dut, Dux, Dvl1, Dvl2, Dxo, Dync1h1, Dync1i2, Dync2i1, Dync2li1, Dynll1, Dynlt1, Dynlt2b, Dynlt3, Dyrk1a, Dyrk3,
Dyrk4, Dysf, Dzank1, Dzip1l, E030018B13Rik, E130114P18Rik, E130116L18Rik, E130208F15Rik, E2f8, Eaf2, Eapp, Ebf2, Ebi3, Ebp, Ecd, Ece1, Ece2, Ecel1, Echdc1, Echdc2, Eci2, Ecscr, Ect2, Edaradd, Edf1,
Edn1, Edn3, Eea1, Eed, Eef1akmt2, Eef1akmt4, Eef1d, Eef1g, Eef2k, Eefsec, Eeig1, Efcab12, Efcab3, Efcab5, Efcab6, Efcab7, Efemp2, Efhb, Efhc2, Efhd1, Efl1, Efna1, Efna3, Efna4, Efnb1,
Eftud2, Egf, Egflam, Egfr, Egln2, Egr1, Egr2, Egr4, Ehd1, Ehd3, Ehd4, Ehf, Ehmt1, Ehmt2, Ei24, Eif1ax, Eif2ak2, Eif2ak3, Eif2b1, Eif2b3, Eif2b4, Eif2s1, Eif3a, Eif3b, Eif3j1,
Eif3l, Eif3m, Eif4e3, Eif4enif1, Eif4g1, Eif4g2, Eif4g3, Eif5a, Eif5a2, Eif6, Eipr1, Elac2, Elavl4, Elf3, Elk3, Ell, Ell2, Ell3, Elmod1, Elmod2, Elof1, Elovl2, Elp1, Elp3, Elp4,
Elp5, Elp6, Emc1, Emc10, Emc4, Emc7, Emc9, Eme1, Eme2, Emg1, Emilin1, Eml6, Emx1, Enah, Endou, Eng, Engase, Eno1, Eno3, Eno4, Enpp1, Entpd1, Entpd2, Entpd3, Entpd5,
Entpd7, Entpd8, Entr1, Eny2, Eogt, Eomes, Ep300, Ep400, Epb41, Epb41l1, Epb41l4a, Epb41l4b, Epc1, Epc2, Epg5, Epha10, Epha3, Epha8, Ephb1, Ephb2, Ephb3, Ephx1, Ephx3, Epn1, Eral1,
Erbb2, Erbin, Ercc3, Ercc4, Ercc6, Ercc6l2, Ercc8, Erfe, Erg, Erg28, Ergic1, Ergic2, Ergic3, Erh, Eri2, Eri3, Erich2, Erlec1, Erlin2, Erln, Ermp1, Erp27, Erp29, Erp44, Esam,
Esco1, Esm1, Espn, Espnl, Esrp1, Esrp2, Esyt3, Etf1, Etfbkmt, Etfrf1, Etl4, Etnk1, Etnk2, Etnppl, Etv3, Etv5, Etv6, Eva1a, Eva1b, Evc, Evi2a, Evi2b, Evi5l, Evx2, Exd1,
Exd2, Exo1, Exo5, Exoc4, Exoc6b, Exoc7, Exosc10, Exosc2, Exosc3, Exosc7, Exosc8, Ext2, Extl1, Extl2, Eya1, Ezh1, Ezh2, F2rl1, F2rl2, Faah, Faap100, Fabp12, Fadd, Fahd2a, Faim2,
Fam107b, Fam110d, Fam114a2, Fam117a, Fam120b, Fam131a, Fam131b, Fam133b, Fam13a, Fam13b, Fam149b, Fam161a, Fam167a, Fam167b, Fam168a, Fam171a2, Fam178b, Fam181a, Fam184a, Fam184b, Fam186b, Fam193a, Fam193b, Fam209, Fam20a,
Fam20b, Fam20c, Fam216a, Fam219a, Fam220a, Fam221a, Fam227a, Fam227b, Fam229a, Fam234a, Fam234b, Fam241b, Fam32a, Fam53b, Fam72a, Fam76a, Fam76b, Fam81a, Fam89b, Fan1, Fanca, Fancc, Fancd2, Fance, Fancf,
Fancg, Fanci, Fancl, Fap, Far1, Far2, Farsa, Farsb, Fasl, Fasn, Fastk, Fastkd1, Fastkd3, Fat1, Fat2, Fau, Fbf1, Fblim1, Fbn1, Fbrsl1, Fbxl12, Fbxl14, Fbxl15, Fbxl17, Fbxl18,
Fbxl19, Fbxl2, Fbxl20, Fbxl3, Fbxl5, Fbxl9, Fbxo10, Fbxo11, Fbxo16, Fbxo17, Fbxo22, Fbxo28, Fbxo3, Fbxo31, Fbxo32, Fbxo33, Fbxo34, Fbxo36, Fbxo38, Fbxo4, Fbxo43, Fbxo45, Fbxo46, Fbxo8, Fbxo9,
Fbxw19, Fbxw2, Fbxw5, Fbxw8, Fbxw9, Fcor, Fcrl1, Fcrlb, Fdft1, Fdps, Fdxr, Fem1a, Fer, Fev, Fez1, Fez2, Ffar2, Ffar3, Fgd1, Fgd3, Fgd5, Fgf1, Fgf13, Fgf9, Fgfr1,
Fgfrl1, Fgg, Fgl2, Fgr, Fhad1, Fhip1a, Fhip1b, Fhl2, Fhod3, Fibp, Filip1l, Fimp1, Fis1, Fitm1, Fitm2, Fiz1, Fjx1, Fkbp15, Fkbp2, Fkbp5, Fkbp8, Fkbp9, Fkbpl, Fkrp, Flcn,
Flg2, Flna, Flot1, Flot2, Flrt2, Flt1, Flt3, Flt3l, Flvcr1, Flywch1, Fmnl2, Fn3k, Fnbp4, Fndc11, Fndc3a, Fndc4, Fnip1, Fntb, Folr1, Fos, Fosl1, Foxa1, Foxa3, Foxd2, Foxh1,
Foxj3, Foxk2, Foxm1, Foxn3, Foxo3, Foxo6, Foxp1, Foxp2, Fpgs, Fpgt, Frat2, Frg1, Frg2f1, Frmd4b, Frmd5, Fry, Fryl, Fsbp, Fscn1, Fsip1, Fstl1, Fstl3, Fstl5, Ftsj3, Fubp1,
Fubp3, Furin, Fus, Fut2, Fut4, Fut8, Fuz, Fv1, Fxr1, Fxr2, Fxyd2, Fxyd5, Fyb1, Fyb2, Fyn, Fyttd1, Fzd3, Fzd4, Fzr1, Gabarap, Gabarapl1, Gabarapl2, Gabbr1, Gabbr2, Gabpa,
Gabpb1, Gabra1, Gabrb2, Gabrd, Gadd45a, Gadd45g, Galk2, Galnt11, Galnt13, Galnt15, Galnt2, Galp, Galr3, Gamt, Gan, Ganc, Gapvd1, Gar1, Garem1, Garin5a, Garnl3, Gart, Gas2, Gas7, Gask1b,
Gata2, Gata3, Gata3un, Gatad1, Gatad2a, Gatad2b, Gatb, Gba1, Gbf1, Gbp4, Gca, Gcat, Gcfc2, Gcn1, Gcnt2, Gcnt4, Gda, Gdi1, Gdi2, Gdpd2, Gdpgp1, Gem, Gemin2, Gemin4, Gemin8,
Get1, Get4, Gfap, Gfi1b, Gfm2, Gfod1, Gfod2, Gfpt1, Gfra3, Gfus, Gga1, Gga3, Ggnbp2, Ggta1, Ghitm, Gid4, Gid8, Gimap1, Gimap4, Gin1, Ginm1, Gins1, Gins2, Gipc1, Git1,
Gjb3, Gjc3, Gk, Gk5, Glb1, Glcci1, Glce, Gli1, Gli2, Glipr1, Glis2, Glmn, Glod4, Glrb, Glrx, Glrx2, Glrx3, Gls, Glt1d1, Glt28d2, Glt8d1, Gltp, Glud1, Glul, Glyat,
Gm10217, Gm10306, Gm10384, Gm10392, Gm1043, Gm10563, Gm10643, Gm10645, Gm10715, Gm10717, Gm10718, Gm10719, Gm10720, Gm10722, Gm10778, Gm10837, Gm10840, Gm10961, Gm11168, Gm11232, Gm11627, Gm11983, Gm11992, Gm12185, Gm12258,
Gm13539, Gm14137, Gm14180, Gm17349, Gm17416, Gm17428, Gm17455, Gm17617, Gm20403, Gm20422, Gm20431, Gm20441, Gm20449, Gm20458, Gm20517, Gm20521, Gm20604, Gm20661, Gm20683, Gm20695, Gm20696, Gm20708, Gm20715, Gm21149, Gm21738,
Gm21750, Gm21886, Gm21958, Gm21985, Gm21992, Gm26965, Gm28038, Gm28041, Gm28042, Gm28043, Gm28051, Gm28305, Gm28539, Gm28557, Gm28778, Gm29427, Gm29609, Gm3625, Gm37240, Gm42543, Gm42688, Gm42791, Gm42878, Gm42957, Gm43517,
Gm43720, Gm4707, Gm49486, Gm5105, Gm5464, Gm5617, Gm6569, Gm7276, Gm8369, Gm9922, Gmcl1, Gmeb1, Gmfg, Gmip, Gml, Gml2, Gmnn, Gmppa, Gmpr, Gna12, Gna13, Gnai2, Gnai3, Gnal, Gnao1,
Gnas, Gnat1, Gnaz, Gnb1, Gnb1l, Gnb2, Gnb3, Gnb4, Gne, Gng7, Gng8, Gngt2, Gnl1, Gnl2, Gnl3, Gnpat, Gnpda1, Gnpda2, Gns, Golga2, Golga3, Golga7, Golm2, Golph3, Golph3l,
Gon7, Gopc, Gorab, Got1, Got2, Gp1bb, Gp2, Gpam, Gpank1, Gpat4, Gpatch1, Gpatch11, Gpatch3, Gpatch8, Gpc1, Gpc2, Gpc5, Gpcpd1, Gpd2, Gper1, Gphn, Gpld1, Gpn2, Gpn3, Gpr107,
Gpr132, Gpr137, Gpr146, Gpr155, Gpr15lg, Gpr179, Gpr180, Gpr183, Gpr22, Gpr62, Gpr63, Gpr65, Gpr68, Gpr84, Gpr85, Gpr88, Gprc5b, Gprin2, Gps1, Gps2, Gpsm1, Gpt, Gpx4, Gramd1a, Gramd2a,
Gramd4, Grap, Grb2, Grb7, Greb1, Grhl3, Gria3, Grid2ip, Grik2, Grin1, Grin2b, Grin2d, Grip1, Grm4, Grm8, Grn, Grpel1, Gsap, Gsdmd, Gse1, Gsk3b, Gsn, Gspt2, Gss, Gstcd,
Gstm1, Gstp1, Gstt1, Gstt2, Gstt3, Gtf2a1l, Gtf2b, Gtf2f2, Gtf2h2, Gtf2h4, Gtf2h5, Gtf2i, Gtf2ird1, Gtf3a, Gtf3c3, Gtpbp1, Gtpbp2, Guca2b, Gucy1a2, Gusb, Gxylt1, Gypc, Gys1, Gzf1, Gzmk,
H13, H1f1, H1f10, H1f5, H1f9, H2-Aa, H2-D1, H2-DMb1, H2-DMb2, H2-Eb1, H2-K1, H2-M10.2, H2-Oa, H2-Ob, H2-Q7, H2-T10, H2-T13, H2-T3, H2ac11, H2ac12, H2ac13, H2ac15, H2ac18, H2ac20, H2ac21,
H2ac22, H2ac23, H2ac25, H2ac4, H2ac6, H2ac7, H2ac8, H2ax, H2az1, H2bc12, H2bc22, H2bc3, H2bc4, H3-3a, H3c1, H3c2, H4c1, H60b, H6pd, Haao, Hacl2, Hadhb, Hagh, Haghl, Hal,
Harbi1, Hars1, Hars2, Hat1, Hba-x, Hbb-bh2, Hbb-bs, Hbegf, Hbp1, Hcar2, Hcfc1r1, Hcfc2, Hcls1, Hcn3, Hdac5, Hdac8, Hdc, Hddc2, Hdgfl2, Hdhd5, Hdlbp, Heatr3, Heatr5a, Heatr5b, Heatr6,
Hebp2, Hectd3, Hectd4, Heg1, Helq, Helz, Helz2, Hemgn, Hemk1, Hemk2, Herc2, Herpud2, Hes6, Hexa, Hexb, Hexd, Hexim1, Hexim2, Hfe, Hgf, Hgh1, Hgs, Hhat, Hhatl, Hibadh,
Hid1, Hif1a, Hif3a, Higd1a, Higd2a, Hilpda, Hinfp, Hint1, Hip1, Hip1r, Hipk3, Hipk4, Hirip3, Hist1h2ap, Hivep2, Hivep3, Hjurp, Hk1, Hk2, Hltf, Hmbox1, Hmbs, Hmces, Hmg20a, Hmg20b,
Hmga2, Hmgb1, Hmgb2, Hmgb3, Hmgcr, Hmgcs1, Hmgcs2, Hmgn1, Hmgn2, Hmgxb3, Hmgxb4, Hnrnpa0, Hnrnpc, Hnrnpd, Hnrnpdl, Hnrnpf, Hnrnph1, Hnrnph3, Hnrnpk, Hnrnpl, Hnrnpm, Homer1, Hook1, Hoxa11, Hoxa4,
Hoxa5, Hoxa7, Hoxb3, Hoxb5, Hoxc5, Hoxc8, Hoxc9, Hoxd1, Hp1bp3, Hpca, Hpdl, Hpgds, Hpn, Hpse, Hrh3, Hrob, Hs2st1, Hs3st3b1, Hs3st6, Hsbp1, Hscb, Hsd17b12, Hsd17b14, Hsd17b2, Hsd17b4,
Hsd17b6, Hsd17b7, Hsd17b8, Hsd3b7, Hsdl2, Hsh2d, Hsp90aa1, Hsp90b1, Hspa1b, Hspa4, Hspa5, Hspb6, Hspbap1, Hspbp1, Hspe1, Htatsf1, Htr5a, Htra2, Hus1b, Huwe1, Hyal3, Hyal5, Hycc1, Hydin, Hykk,
Hypk, Iars1, Iba57, Icam5, Ice1, Ice2, Icmt, Id3, Ide, Idh2, Idh3b, Idi1, Idua, Ier2, Ier5, Iffo1, Ifi208, Ifi35, Ifih1, Ifit1, Ifit1bl1, Ifitm10, Ifitm3, Ifnar1, Ifngr1,
Ifrd2, Ift122, Ift140, Ift22, Ift46, Ift52, Ift54, Ift56, Ift57, Ift80, Iftap, Igf1, Igf2, Igf2r, Ighg1, Ighj2, Ighj3, Ighj4, Ighv1-84, Ighv2-9, Ighv6-4, Igkv1-122, Igkv12-44, Igkv13-85, Igkv14-126,
Igkv14-130, Igkv4-58, Igkv6-23, Igkv7-33, Igkv8-27, Igkv9-124, Iglc2, Iglv3, Igsf6, Igsf9, Ikbip, Ikbkb, Ikbke, Ikzf2, Ikzf5, Il10ra, Il11, Il12a, Il15, Il15ra, Il17rc, Il1r2, Il1rap, Il1rapl2, Il20rb,
Il27, Il27ra, Il2ra, Il2rb, Il34, Il4, Il4i1, Il4ra, Il5ra, Ilf2, Ilf3, Ilk, Ilkap, Immp2l, Immt, Imp4, Impdh1, Impdh2, Inafm2, Inf2, Ing1, Ing3, Inhbc, Inhca, Inip,
Inka2, Ino80, Ino80c, Ino80e, Inpp4a, Inpp4b, Inpp5a, Inpp5d, Inpp5f, Inpp5k, Ins2, Insc, Insig2, Insl3, Insm1, Insr, Insyn1, Ints1, Ints10, Ints11, Ints12, Ints13, Ints2, Ints3, Ints5,
Ints6l, Ints7, Ints8, Ints9, Invs, Ip6k1, Ip6k2, Ipmk, Ipo11, Ipo4, Ipo5, Ipo8, Ipo9, Ipp, Iqcb1, Iqce, Iqcg, Iqch, Iqgap1, Iqgap2, Iqsec1, Iqsec2, Irag2, Irak1bp1, Irak2,
Irak4, Irf2bpl, Irf4, Irf6, Irf7, Irf8, Irf9, Irgc, Irgm1, Irs2, Irx2, Isca1, Isca2, Iscu, Isg20l2, Isl2, Islr2, Ism1, Ism2, Isy1, Isyna1, Itfg1, Itga1, Itga2b, Itga3,
Itga4, Itga6, Itga8, Itgad, Itgam, Itgav, Itgb1bp2, Itgb3, Itgb3bp, Itgb4, Itgb5, Itgb8, Itih3, Itih5, Itpa, Itpk1, Itpka, Itpkc, Itprip, Itsn1, Itsn2, Ivd, Ivns1abp, Iws1, Izumo1,
Jade1, Jade2, Jak1, Jakmip1, Jakmip3, Jaml, Jarid2, Jcad, Jmjd7, Jmjd8, Jmy, Jph3, Jpt2, Jtb, Jun, Kalrn, Kank1, Kansl1, Kansl2, Kansl3, Kat14, Kat2b, Kat6a, Kat6b, Kat7,
Katna1, Katnal2, Katnb1, Katnip, Kazald1, Kazn, Kbtbd12, Kbtbd2, Kbtbd3, Kbtbd4, Kbtbd7, Kcna6, Kcna7, Kcnab1, Kcnab2, Kcnab3, Kcnc1, Kcnc3, Kcnd3, Kcne1, Kcnh2, Kcnh3, Kcnip1, Kcnj1, Kcnj13,
Kcnj16, Kcnk13, Kcnk2, Kcnk3, Kcnk5, Kcnk6, Kcnmb1, Kcnmb3, Kcnn3, Kcnq4, Kcnt1, Kcnu1, Kcnv2, Kcp, Kctd1, Kctd11, Kctd12, Kctd12b, Kctd13, Kctd14, Kctd15, Kctd18, Kctd19, Kctd2, Kctd20,
Kctd3, Kctd4, Kctd5, Kctd6, Kctd7, Kdf1, Kdm2b, Kdm3a, Kdm4a, Kdm4b, Kdm4c, Kdm5a, Kdm5c, Kdm7a, Keap1, Khdc4, Khk, Khsrp, Kiaa0100, Kiaa0895, Kif15, Kif16b, Kif17, Kif18b, Kif1b,
Kif20a, Kif21b, Kif26a, Kif2a, Kif2b, Kif2c, Kif3a, Kif5b, Kifc1, Kifc3, Kirrel3, Klc1, Klc2, Klc3, Klf13, Klf16, Klf2, Klf3, Klf7, Klf8, Klhdc10, Klhdc2, Klhdc4, Klhdc8a, Klhdc9,
Klhl17, Klhl18, Klhl2, Klhl20, Klhl22, Klhl28, Klhl32, Klhl35, Klhl4, Klhl42, Klhl8, Klk11, Klk1b9, Klk8, Klrb1b, Klrb1c, Klrg2, Kmo, Kmt2a, Kmt2b, Kmt2d, Kmt2e, Kmt5a, Kmt5b, Kmt5c,
Kndc1, Kpna1, Kpna2, Kpna3, Kpna4, Kpna7, Kpnb1, Kptn, Krabd3, Kremen1, Kri1, Krit1, Krt19, Krt222, Krt5, Krt76, Krt8, Krt87, Krt9, Krtap14, Krtap4-27, Krtap8-1, Krtap9-3, Krtcap2, Ktn1,
Kxd1, Kyat3, L1cam, L3mbtl2, Lactbl1, Lama3, Lamb2, Lamb3, Lamc1, Lamc2, Lamc3, Lamp1, Lamtor1, Lamtor3, Lamtor4, Lamtor5, Lancl1, Lao1, Large2, Lars1, Lat2, Lats2, Lax1, Layn, Lbhd1,
Lbhd2, Lbx2, Lce1a1, Lce1a2, Lce1j, Lck, Lclat1, Lcn11, Lcor, Lcorl, Lcp1, Ldah, Ldha, Lef1, Lefty1, Lemd1, Leng8, Lep, Leprot, Letm1, Lgals3, Lgals4, Lgals8, Lgi3, Lgi4,
Lgr6, Lhfpl2, Lhfpl3, Lhfpl6, Lhfpl7, Lhx1, Lhx3, Lhx4, Lhx8, Lhx9, Lias, Liat1, Lif, Lig4, Lima1, Limd2, Lime1, Limk1, Lims1, Lims2, Lin28a, Lin37, Lin54, Lin7b, Lingo1,
Lingo2, Lipa, Lipe, Litaf, Lix1l, Llgl2, Lman1, Lman2l, Lmbr1l, Lmbrd1, Lmbrd2, Lmf1, Lmln, Lmna, Lmntd1, Lmo2, Lmo7, Lmtk3, Lnpep, Lnpk, Lnx1, Lonp1, Lonrf3, Loxl1, Loxl3,
Lpcat1, Lpcat2, Lpcat3, Lpgat1, Lpin2, Lratd2, Lrba, Lrch1, Lrch3, Lrfn4, Lrif1, Lrig1, Lrig2, Lrp1, Lrp12, Lrp2, Lrp3, Lrp4, Lrp8, Lrrc1, Lrrc2, Lrrc24, Lrrc25, Lrrc26, Lrrc27,
Lrrc28, Lrrc31, Lrrc3b, Lrrc4, Lrrc40, Lrrc41, Lrrc42, Lrrc45, Lrrc47, Lrrc59, Lrrc71, Lrrc72, Lrrc74b, Lrrc75a, Lrrc8a, Lrrc8c, Lrrc8d, Lrrd1, Lrrfip2, Lrriq3, Lrrk1, Lrsam1, Lrwd1, Lsg1, Lsm11,
Lsm14b, Lsm3, Lsm4, Lsm6, Lsm7, Lsp1, Lsr, Lss, Ltbp1, Ltbp4, Ltbr, Ltk, LTO1, Luc7l, Luc7l2, Luc7l3, Lurap1, Luzp1, Lxn, Ly6g, Ly6g5b, Ly6g6c, Ly6m, Lyar, Lyg1,
Lypd1, Lypd6, Lypd6b, Lyrm2, Lyrm4, Lyrm7, Lyrm9, Lysmd1, Lyst, Lyz1, Lztr1, M1ap, Mab21l2, Mab21l4, Macf1, Macir, Macrod1, Macroh2a1, Macroh2a2, Mad1l1, Mad2l1, Mad2l2, Madd, Maff, Mafk,
Mag, Mageb3, Maged2, Magi2, Magi3, Magoh, Magohb, Maip1, Mak, Mall, Man1b1, Man1c1, Man2a1, Man2b1, Man2b2, Man2c1, Map1a, Map1lc3a, Map2k1, Map2k2, Map2k5, Map2k7, Map3k10, Map3k11, Map3k14,
Map3k20, Map3k5, Map3k7, Map3k8, Map3k9, Map4, Map4k2, Map4k4, Map4k5, Mapk14, Mapk1ip1, Mapk1ip1l, Mapk3, Mapk6, Mapk8ip2, Mapk8ip3, Mapkap1, Mapkapk5, Mapkbp1, Mapre1, Mapre3, Marchf10, Marchf2, Marchf3, Marchf5,
Marchf6, Marchf8, Marchf9, Marco, Marf1, Mark1, Mark2, Mark3, Mars1, Mars2, Marveld2, Maskbp3, Mast1, Mast2, Mast3, Mast4, Matcap1, Matk, Matn1, Matn4, Matr3, Mau2, Mbd2, Mbd3, Mbd4,
Mbd6, Mbip, Mbnl2, Mbnl3, Mbp, Mc1r, Mcc, Mccc1, Mcemp1, Mcf2l, Mcm10, Mcm2, Mcm3ap, Mcm6, Mcm7, Mcm8, Mcmbp, Mcmdc2, Mcoln2, Mcph1, Mcpt2, Mcrip1, Mctp2, Mcts1, Mcu,
Mdfi, Mdga1, Mdm2, Mdm4, Mdn1, Meaf6, Mecom, Mecr, Med1, Med13, Med13l, Med16, Med20, Med24, Med25, Med26, Med28, Med31, Med4, Med7, Mef2a, Mef2b, Megf11, Megf6, Megf8,
Megf9, Mei1, Meis1, Meis2, Memo1, Men1, Mepce, Mest, Metap1, Metap1d, Metap2, Mettl13, Mettl16, Mettl17, Mettl2, Mettl21a, Mettl25, Mettl25b, Mettl26, Mettl27, Mettl3, Mettl5, Mex3c, Mex3d, Mfap2,
Mff, Mfn2, Mfsd1, Mfsd12, Mfsd6, Mga, Mgat1, Mgat3, Mgat4a, Mgat4b, Mgrn1, Mgst1, Mgst2, Mgst3, Mia2, Mia3, Mical1, Micos10, Mid1, Mid1ip1, Midn, Mien1, Mier1, Mier2, Mier3
